Relations of Homo sapiens MORN5 in curated interaction databases, through Pathway Commons

MORN5 interacts with AGXT (IntAct/BioGRID) [PMID 32296183]; BCAT1 (IntAct/BioGRID) [PMID 28514442, 33961781]; CHST15 (IntAct/BioGRID) [PMID 28514442, 33961781]; DHTKD1 (IntAct/BioGRID) [PMID 28514442]; ENKD1 (IntAct/BioGRID) [PMID 32296183]; GAS2L2 (IntAct/BioGRID) [PMID 32296183]; HAT1 (IntAct/BioGRID) [PMID 32296183]; MISP (IntAct/BioGRID) [PMID 32296183]; POM121 (IntAct/BioGRID) [PMID 32296183]; POM121C (BioGRID) [PMID 32296183]; STAMBPL1 (IntAct/BioGRID) [PMID 32296183]; TLX3 (IntAct/BioGRID) [PMID 32296183]; USP2 (IntAct/BioGRID) [PMID 32296183].